Organism: Homo sapiens
Source: DisGeNET, curated associations
Class: Finding

Associated genes (4):
- GLA (galactosidase alpha): score 0.30; GENOMICS_ENGLAND; 0 papers
- HBB (hemoglobin subunit beta): score 0.30; GENOMICS_ENGLAND; 0 papers
- TSC2 (TSC complex subunit 2): score 0.30; GENOMICS_ENGLAND; 0 papers
- KLHL3 (kelch like family member 3): score 0.30; GENOMICS_ENGLAND; 0 papers

Disease: Other License Status
UMLS: C3889261
